GO term: positive regulation of transport
Species: Homo sapiens
Database: Gene Ontology annotations
Description: Any process that activates or increases the frequency, rate or extent of the directed movement of substances (such as macromolecules, small molecules, ions) into, out of or within a cell, or between cells, by means of some agent such as a transporter or pore.
Identifier: GO:0051050
Synonyms: up regulation of transport; up-regulation of transport; upregulation of transport
Parent terms: is a positive regulation of biological process; is a regulation of transport
Regulates: positively regulates transport
Child terms with annotated genes: positive regulation of vesicle fusion (23); positive regulation of nucleobase-containing compound transport (6); positive regulation of lipid transport (82); positive regulation of intracellular transport (138); positive regulation of transporter activity (32); positive regulation of organic acid transport (35); positive regulation of transmembrane transport (172); positive regulation of monoatomic ion transport (172); positive regulation of endocytosis (158); positive regulation of secretion (298); positive regulation of protein transport (225); positive regulation of neurotransmitter transport (25); positive regulation of norepinephrine uptake (1); positive regulation of amine transport (32); positive regulation of transport across blood-brain barrier (1); positive regulation of mitochondrial outer membrane permeabilization involved in apoptotic signaling pathway (8); positive regulation of synaptic vesicle transport (2); positive regulation of synaptic vesicle recycling (7); positive regulation of transcytosis (1); positive regulation of intralumenal vesicle formation (2); positive regulation of sodium-dependent phosphate transport (2); positive regulation of synaptic vesicle clustering (2); positive regulation of oligopeptide transport (2); positive regulation of renal water transport (1)
Aspect: biological process
Further genes annotated only to more specific terms: 804
Evidence codes: IEA electronic annotation

Genes annotated directly: involved in, IEA (9):
APPL1, CACNA1D, GPER1, HIP1R, IRS2, KCNN4, LRP1, RUFY4, SYT7
